# negative regulation of cell-substrate adhesion

Organism: Bos taurus
Source: Gene Ontology annotations
Aspect: biological process
Evidence codes: IDA direct assay; IEA electronic annotation; ISS sequence or structural similarity

Any process that decreases the frequency, rate or extent of cell-substrate adhesion. Cell-substrate adhesion is the attachment of a cell to the underlying substrate via adhesion molecules.

Genes annotated directly (2):
- DMTN (dematin actin binding protein): involved in, ISS; IEA
- TBCD (tubulin folding cofactor D): involved in, IDA PMID:17704193

Genes annotated directly: involved in, IEA (6):
GCNT2, FZD7, RHOA, WNT1, SPOCK1, NOTCH1

Further genes annotated to more specific terms (25):
ACVRL1, ADAM15, AJAP1, AP1AR, APOD, BCL6, CDKN2A, DLC1, FBLN1, GDPD2, HOXA7, ITGB1BP1, JAG1, KANK1, MELTF, MMP12, MYOC, PHLDB2, PLET1, RASA1, RNF7, SEMA3E, SPRY4, TACSTD2, THBS1

Identifier: GO:0010812
Parent terms: is a negative regulation of cell adhesion; is a regulation of cell-substrate adhesion
Regulates: negatively regulates cell-substrate adhesion
Child terms with annotated genes: negative regulation of cell-matrix adhesion (20); negative regulation of substrate adhesion-dependent cell spreading (8)
